Compound: PROTOPORPHYRIN
Species: Homo sapiens
Database: Probes & Drugs

Targets (32):
- ALOX15 (arachidonate 15-lipoxygenase): biochemical pActivity 4.9
- APEX1 (apurinic/apyrimidinic endodeoxyribonuclease 1): biochemical pActivity 5.0
- CYP1A2 (cytochrome P450 family 1 subfamily A member 2): biochemical pActivity 5.2
- CYP2C9 (cytochrome P450 family 2 subfamily C member 9): biochemical pActivity 5.2
- CYP2D6 (cytochrome P450 family 2 subfamily D member 6 (gene/pseudogene)): biochemical pActivity 4.6
- FBXO3 (F-box protein 3): biochemical pActivity 4.95
- FTL (ferritin light chain): biochemical pActivity 4.5
- GROL: biochemical pActivity 5.44
- GROS: biochemical pActivity 5.44
- HPGD (15-hydroxyprostaglandin dehydrogenase): biochemical pActivity 4.7
- HPGDS (hematopoietic prostaglandin D synthase): inhibitor
- HSD17B10 (hydroxysteroid 17-beta dehydrogenase 10): biochemical pActivity 5.1
- HSPD1 (heat shock protein family D (Hsp60) member 1): biochemical pActivity 5.31
- HSPE1 (heat shock protein family E (Hsp10) member 1): biochemical pActivity 5.31
- KMT2A (lysine methyltransferase 2A): biochemical pActivity 4.75
- LMNA (lamin A/C): biochemical pActivity 5.0
- MAPK1 (mitogen-activated protein kinase 1): biochemical pActivity 4.72
- MAPT (microtubule associated protein tau): biochemical pActivity 4.88
- MEN1 (menin 1): biochemical pActivity 4.75
- MEX-5: biochemical pActivity 5.05
- NFKB1 (nuclear factor kappa B subunit 1): biochemical pActivity 6.5
- NPSR1 (neuropeptide S receptor 1): biochemical pActivity 5.0
- NR1D2 (nuclear receptor subfamily 1 group D member 2): antagonist
- PHKA2 (phosphorylase kinase regulatory subunit alpha 2): biochemical pActivity 4.7
- POLB (DNA polymerase beta): biochemical pActivity 5.85
- POS-1: biochemical pActivity 5.0
- RECQL (RecQ like helicase): biochemical pActivity 5.0
- REP: biochemical pActivity 4.64
- RORC (RAR related orphan receptor C): biochemical pActivity 4.7
- TDP1 (tyrosyl-DNA phosphodiesterase 1): biochemical pActivity 5.6
- THRB (thyroid hormone receptor beta): biochemical pActivity 4.8
- USP2 (ubiquitin specific peptidase 2): biochemical pActivity 4.83
